Disease: breast adenocarcinoma
Species: Xenopus laevis
Database: Alliance of Genome Resources disease annotations
Description: A breast carcinoma that originates in the milk ducts and/or lobules (glandular tissue) of the breast.
Identifier: DOID:3458
Synonyms: adenocarcinoma of breast; adenocarcinoma of the breast; mammary adenocarcinoma
Parent terms: is a adenocarcinoma; is a breast carcinoma
Child terms with annotated genes: mammary Paget's disease (2)
Evidence codes: IEA electronic annotation

Associated genes (14):
- tnf.S (tumor necrosis factor S homeolog): implicated via orthology, IEA based on TNF (Hsa)
- cat.2.S (catalase, gene 2 S homeolog): marker via orthology, IEA based on CAT (Hsa)
- cat.3.S (catalase, gene 3 S homeolog): marker via orthology, IEA based on CAT (Hsa)
- fgfr3.S (fibroblast growth factor receptor 3 (achondroplasia, thanatophoric dwarfism) S homeolog): implicated via orthology, IEA based on FGFR3 (Hsa)
- cat.3.L (catalase, gene 3 L homeolog): marker via orthology, IEA based on CAT (Hsa)
- ccne1.S (cyclin E1 S homeolog): implicated via orthology, IEA based on CCNE1 (Hsa)
- brca1.L (breast cancer 1 L homeolog): implicated via orthology, IEA based on BRCA1 (Hsa)
- fgfr3.L (fibroblast growth factor receptor 3 (achondroplasia, thanatophoric dwarfism) L homeolog): implicated via orthology, IEA based on FGFR3 (Hsa)
- ksr1.S (kinase suppressor of ras 1 S homeolog): implicated via orthology, IEA based on KSR1 (Hsa)
- ccne1.L (cyclin E1 L homeolog): implicated via orthology, IEA based on CCNE1 (Hsa)
- cat.L (catalase, gene 1 L homeolog): marker via orthology, IEA based on CAT (Hsa)
- tnf.L (tumor necrosis factor L homeolog): implicated via orthology, IEA based on TNF (Hsa)
- ksr1.L (kinase suppressor of ras 1 L homeolog): implicated via orthology, IEA based on KSR1 (Hsa)
- cat.2.L (catalase, gene 2 L homeolog): marker via orthology, IEA based on CAT (Hsa)

Further genes annotated to more specific terms (2):
erbb2.L, erbb2.S
